Dyspepsia
Homo sapiens, Enrichr library Jensen DISEASES

Set type: genes associated with a disease
Resource: http://diseases.jensenlab.org/

Genes (34):
- ATP12A (ATPase H+/K+ transporting non-gastric alpha2 subunit)
- ATP4A (ATPase H+/K+ transporting subunit alpha)
- AVPR2 (arginine vasopressin receptor 2)
- CCK (cholecystokinin)
- CCKAR (cholecystokinin A receptor)
- CCL28 (C-C motif chemokine ligand 28)
- CD79A (CD79a molecule)
- DDX53 (DEAD-box helicase 53)
- GAST (gastrin)
- GHRL (ghrelin and obestatin prepropeptide)
- GHSR (growth hormone secretagogue receptor)
- GNB3 (G protein subunit beta 3)
- HRH2 (histamine receptor H2)
- HTR3E (5-hydroxytryptamine receptor 3E)
- HTR4 (5-hydroxytryptamine receptor 4)
- HTR7 (5-hydroxytryptamine receptor 7)
- MLN (motilin)
- MLNR (motilin receptor)
- OCM (oncomodulin)
- OCM2 (oncomodulin 2)
- PCSK5 (proprotein convertase subtilisin/kexin type 5)
- PDE5A (phosphodiesterase 5A)
- PTGS2 (prostaglandin-endoperoxide synthase 2)
- S100A8 (S100 calcium binding protein A8)
- SEPTIN3 (septin 3)
- SEPTIN6 (septin 6)
- SEPTIN8 (septin 8)
- SHPK (sedoheptulokinase)
- SLC6A4 (solute carrier family 6 member 4)
- SPAG7 (sperm associated antigen 7)
- SPICE1 (spindle and centriole associated protein 1)
- SST (somatostatin)
- SYMPK (symplekin scaffold protein)
- TRPV1 (transient receptor potential cation channel subfamily V member 1)
